# aortic sac

Organism: Mus musculus
Source: Alliance of Genome Resources curated wild-type expression
Aspect: anatomical structure

Genes expressed here (20):
- Acta2 (actin alpha 2, smooth muscle, aorta): (TS19, immunohistochemistry) PMID:10615402; (TS18, immunohistochemistry) PMID:11066038
- Cd34 (CD34 antigen): (TS14, RNA in situ) PMID:9310481
- Csrp2 (cysteine and glycine-rich protein 2): (TS15, RNA in situ) PMID:11748300
- Edn1 (endothelin 1): (TS15, RNA in situ) PMID:8575440
- Epha4 (Eph receptor A4): (TS15, RNA in situ) PMID:11403717
- Epha7 (Eph receptor A7): (TS15, RNA in situ) PMID:11403717
- Fbn1 (fibrillin 1): (TS17, RNA in situ) PMID:7744963
- Fbn2 (fibrillin 2): (TS17, RNA in situ) PMID:7744963
- Foxc1 (forkhead box C1): (TS17, RNA in situ) PMID:10474162
- Gata2 (GATA binding protein 2): (TS17, knock-in reporter) PMID:17395646
- Hey1 (hairy/enhancer-of-split related with YRPW motif 1): (TS17, RNA in situ) PMID:10403790
- Mtus1 (mitochondrial tumor suppressor 1): (TS15, RNA in situ) PMID:24288149; (TS17, RNA in situ) PMID:24288149
- Nkx2-1 (NK2 homeobox 1): (TS19, immunohistochemistry) PMID:21364918
- Or52e19b (olfactory receptor family 52 subfamily E member 19B): (TS17, immunohistochemistry) PMID:26116001
- Pecam1 (platelet/endothelial cell adhesion molecule 1): (TS19, immunohistochemistry) PMID:26708418
- Podxl (podocalyxin-like): (TS15, immunohistochemistry) PMID:15701716
- Ptprb (protein tyrosine phosphatase receptor type B): (TS15, knock-in reporter) PMID:17360632; (TS17, knock-in reporter) PMID:17360632
- Rapgef5 (Rap guanine nucleotide exchange factor (GEF) 5): (TS17, RNA in situ) PMID:31163262
- Shroom3 (shroom family member 3): (TS17, knock-in reporter) PMID:32511952
- Tbx1 (T-box 1): (TS17, knock-in reporter) PMID:11971873

Identifier: EMAPA:36461
Parent terms: part of outflow tract distal part
